Organism: Homo sapiens
Source: Rat Genome Database disease ontology annotations
Evidence codes: EXP inferred from experiment; IAGP association of genotype and phenotype

Genes annotated directly (37):
- KCNJ8-AS1 (KCNJ8 antisense RNA 1): IAGP from ClinVar PMID:24176758; IAGP from ClinVar PMID:25741868
- KCND3 (potassium voltage-gated channel subfamily D member 3): IAGP from ClinVar PMID:21349352
- GATA4 (GATA binding protein 4): IAGP from ClinVar PMID:25741868
- SNTA1 (syntrophin alpha 1): IAGP from ClinVar PMID:26220970
- CACNA2D1-AS1 (CACNA2D1 antisense RNA 1): IAGP from ClinVar PMID:25741868
- ABCC9 (ATP binding cassette subfamily C member 9): IAGP from ClinVar PMID:24033266
- GPD1L (glycerol-3-phosphate dehydrogenase 1 like): IAGP from ClinVar PMID:11839626; IAGP from ClinVar PMID:16199547; IAGP from ClinVar PMID:17576681; 4 more
- CACNA1C-AS1 (CACNA1C antisense RNA 1): IAGP from ClinVar PMID:20817017
- SLMAP (sarcolemma associated protein): IAGP from ClinVar PMID:16199547; IAGP from ClinVar PMID:17576681; IAGP from ClinVar PMID:25640679; 2 more
- CACNA1C (calcium voltage-gated channel subunit alpha1 C): IAGP from ClinVar PMID:20817017; IAGP from ClinVar PMID:25741868; IAGP from ClinVar PMID:28492532
- TTN-AS1 (TTN antisense RNA 1): IAGP from ClinVar PMID:25741868
- RYR2 (ryanodine receptor 2): IAGP from ClinVar
- HEY2 (hes related family bHLH transcription factor with YRPW motif 2): EXP from CTD PMID:23872634
- DSP (desmoplakin): IAGP from ClinVar PMID:20031617
- LOC110121269: IAGP from ClinVar PMID:1309946; IAGP from ClinVar PMID:17576681; IAGP from ClinVar PMID:19841300; 5 more
- TRPM4 (transient receptor potential cation channel subfamily M member 4): IAGP from ClinVar PMID:17576681; IAGP from ClinVar PMID:21887725; IAGP from ClinVar PMID:25741868
- SCN3B (sodium voltage-gated channel beta subunit 3): IAGP from ClinVar PMID:20031595; IAGP from ClinVar PMID:25741868
- KCNE5 (potassium voltage-gated channel subfamily E regulatory subunit 5): IAGP from ClinVar PMID:18313602; IAGP from ClinVar PMID:24144883; IAGP from ClinVar PMID:25741868; 1 more
- MYBPHL (myosin binding protein H like): IAGP from ClinVar PMID:25741868
- CACNB2 (calcium voltage-gated channel auxiliary subunit beta 2): IAGP from ClinVar PMID:20817017; IAGP from ClinVar PMID:25637381; IAGP from ClinVar PMID:28492532
- TCAP (titin-cap): IAGP from ClinVar PMID:23861362
- SCN5A (sodium voltage-gated channel alpha subunit 5): EXP from CTD PMID:10662748; IAGP from ClinVar; IAGP from ClinVar PMID:10377081; 111 more
- ANK2 (ankyrin 2): IAGP from ClinVar PMID:17161064; IAGP from ClinVar PMID:23631430; IAGP from ClinVar PMID:25741868
- TTR (transthyretin): IAGP from ClinVar PMID:10439123
- PKP2 (plakophilin 2): IAGP from ClinVar PMID:20400443
- SCN10A (sodium voltage-gated channel alpha subunit 10): EXP from CTD PMID:23872634; IAGP from ClinVar PMID:12097481; IAGP from ClinVar PMID:16199547; 24 more
- TTN (titin): IAGP from ClinVar PMID:23396983; IAGP from ClinVar PMID:23861362; IAGP from ClinVar PMID:24033266
- KCNJ8 (potassium inwardly rectifying channel subfamily J member 8): IAGP from ClinVar PMID:25741868
- MYBPC3 (myosin binding protein C3): IAGP from ClinVar PMID:12707239
- COL5A1 (collagen type V alpha 1 chain): IAGP from ClinVar
- LOC110121288: IAGP from ClinVar PMID:24998131; IAGP from ClinVar PMID:25998140; IAGP from ClinVar PMID:28492532
- CACNA2D1 (calcium voltage-gated channel auxiliary subunit alpha2delta 1): IAGP from ClinVar PMID:16199547; IAGP from ClinVar PMID:17576681; IAGP from ClinVar PMID:20817017; 5 more
- HCN4 (hyperpolarization activated cyclic nucleotide gated potassium channel 4): IAGP from ClinVar PMID:25741868
- KCNE3 (potassium voltage-gated channel subfamily E regulatory subunit 3): IAGP from ClinVar PMID:19122847
- TGFB3 (transforming growth factor beta 3): IAGP from ClinVar PMID:25741868
- KCNJ2 (potassium inwardly rectifying channel subfamily J member 2): IAGP from ClinVar
- SCN1B (sodium voltage-gated channel beta subunit 1): EXP from CTD PMID:22155597; IAGP from ClinVar PMID:19522081; IAGP from ClinVar PMID:25741868

Further genes annotated to more specific terms (11):
- AKAP9 (A-kinase anchoring protein 9)
- FBN1 (fibrillin 1)
- HCN1 (hyperpolarization activated cyclic nucleotide gated potassium channel 1)
- KCNH2 (potassium voltage-gated channel subfamily H member 2)
- KCNJ16 (potassium inwardly rectifying channel subfamily J member 16)
- LMNA (lamin A/C)
- MYH6 (myosin heavy chain 6)
- NKX2-5 (NK2 homeobox 5)
- POPDC2 (popeye domain cAMP effector 2)
- SCNN1A (sodium channel epithelial 1 subunit alpha)
- TNNI3K (TNNI3 interacting kinase)

Disease: Brugada syndrome
A heart conduction disease that is characterized by abnormal electrocardiogram (ECG) findings and an increased risk of sudden cardiac death.
Identifier: DOID:0050451
Synonyms: Bangungut; Brugada ECG pattern; Brugada syndrome (shorter-than-normal QT interval); Brugada Type ECG Pattern; Brugada type idiopathic ventricular fibrillation; dream disease
Parent terms: is a monogenic disease; is a heart conduction disease; is a syndrome; is a Cardiac Arrhythmias
Child terms with annotated genes: Brugada syndrome 1 (10); Brugada syndrome 2 (1); Brugada syndrome 3 (1); Brugada syndrome 4 (1); Brugada syndrome 5 (1); Brugada syndrome 6 (1); Brugada syndrome 7 (1); Brugada syndrome 8 (2); Brugada syndrome 9 (1); Cardiac Conduction Defect (8); Sudden Unexpected Nocturnal Death Syndrome (14)
